Disease: myopathy, lactic acidosis, and sideroblastic anemia
Species: Mus musculus
Database: Alliance of Genome Resources disease annotations
Description: A mitochondrial myopathy that is characterized by progressive exercise intolerance manifesting in childhood, onset of sideroblastic anaemia around adolescence, lactic acidaemia, and mitochondrial myopathy.
Identifier: DOID:0080099
Synonyms: HEREDITARY SIDEROBLASTIC ANEMIA WITH MYOPATHY AND LACTIC ACIDOSIS; Mitochondrial myopathy and sideroblastic anemia; MLASA
Parent terms: is a mitochondrial myopathy; is a sideroblastic anemia
Child terms with annotated genes: myopathy, lactic acidosis, and sideroblastic anemia 1 (1); myopathy, lactic acidosis, and sideroblastic anemia 2 (1)
Evidence codes: TAS traceable author statement

Associated genes (1):
- Pus1 (pseudouridine synthase 1): implicated, TAS (Pus1<tm1.1Mdf>) PMID:27197761

Further genes annotated to more specific terms (1):
- Yars2 (tyrosyl-tRNA synthetase 2 (mitochondrial))
